Organism: Rattus norvegicus
Source: Rat Genome Database disease ontology annotations
Evidence codes: ISO sequence orthology

Genes annotated directly (1):
- Cp (ceruloplasmin): ISO PMID:7539672 | susceptibility, ISO PMID:7539672

Further genes annotated to more specific terms (1):
Bcs1l

Disease: hemosiderosis
An iron metabolism disease that has material basis in an accumulation of hemosiderin, an iron-storage complex, resulting in iron overload.
Identifier: DOID:12119
Synonyms: haemosiderosis; hemosideroses
Parent terms: is a Iron Overload
Child terms with annotated genes: GRACILE syndrome (1)
